microRNA: rno-miR-3580-5p
Species: Rattus norvegicus
Database: miRDB v6.0
Method: targets predicted by MirTarget, scored from 50 to 100; a score above 80 is most likely real

Predicted targets, score 80 to 90 (19):
- Ajap1 (adherens junctions associated protein 1)
- Arel1 (apoptosis resistant E3 ubiquitin protein ligase 1)
- B3galt5 (Beta-1,3-galactosyltransferase 5)
- Bmx (BMX non-receptor tyrosine kinase)
- Dlgap1 (DLG associated protein 1)
- Ehhadh (enoyl-CoA hydratase and 3-hydroxyacyl CoA dehydrogenase)
- Fam120a (family with sequence similarity 120 member A)
- Hapln1 (hyaluronan and proteoglycan link protein 1)
- Htra3 (HtrA serine peptidase 3)
- Irs1 (insulin receptor substrate 1)
- Lgalsl (galectin-like)
- Lrrtm4 (leucine rich repeat transmembrane neuronal 4)
- Mrpl16 (mitochondrial ribosomal protein L16)
- Pah (phenylalanine hydroxylase)
- Ppp1r14c (protein phosphatase 1, regulatory (inhibitor) subunit 14c)
- Rab5if (RAB5 interacting factor)
- Tusc2 (tumor suppressor 2, mitochondrial calcium regulator)
- Usp15 (ubiquitin specific peptidase 15)
- Ywhaq (tyrosine 3-monooxygenase/tryptophan 5-monooxygenase activation protein, theta)

Predicted targets, score 90 to 100 (10):
- Calcr (calcitonin receptor)
- Dnai1 (dynein, axonemal, intermediate chain 1)
- Dorip1 (dopamine receptor interacting protein 1)
- Gabra2 (gamma-aminobutyric acid type A receptor subunit alpha 2)
- Hectd2 (HECT domain E3 ubiquitin protein ligase 2)
- Ipo4 (importin 4)
- Palm2akap2 (PALM2 and AKAP2 fusion)
- Snx2 (sorting nexin 2)
- Tab2 (TGF-beta activated kinase 1/MAP3K7 binding protein 2)
- Uap1 (UDP-N-acetylglucosamine pyrophosphorylase 1)
